Organism: Homo sapiens
Source: Harmonizome dataset COSMIC Cell Line Gene Mutation Profiles
Set type: cell line
Association: gene-cell line associations by mutation of gene in cell line
Measurement: gene mutation by data aggregation

Genes (323):
TXNIP, SERINC5, VGLL1, ABCC2, DAAM2, CBS, LRRC56, D2HGDH, ASTN1, ZNF28, PHPT1, TSTD1, ST18, MFSD6, LCN15, TNRC18, POGLUT2, IMPG2, SLC23A1, SH2B3, ARRDC5, RABL2B, TGM7, DNAJC11, COL20A1,
ASAP2, AOX1, DIP2A, WDR90, DUOX1, PREP, DCTN2, CCDC112, RNF150, TAFA3, H4C13, BAG6, SLC14A2, OR51V1, GNE, WDR81, QRSL1, NFATC1, KRTAP29-1, GLB1L3, ZNF557, FAM234A, BRAP, FARP2, SNRNP25,
KCNH1, EPHA5, POP1, ABHD8, CYP26A1, TCF7L2, XPNPEP3, FLRT2, ANKRD17, TRPM7, ADAM21, SHARPIN, INTS7, PCNX2, ZNF239, MYO5B, USF3, SLC35F4, KCNN4, OXCT2, KDR, KRT81, CASP10, RALGPS2, TOMM34,
FAM151A, TEX13B, GTF2F1, SELPLG, DSC2, MXRA8, CAPN7, USP30, SLC25A19, TIPIN, C9, SCAF4, HNRNPM, RYR1, ADAP1, PSMA5, MS4A3, ZPR1, TCHH, NFKBID, TEKT5, ZNF648, ATAD3B, SCN3A, TRIT1,
DIDO1, AP3B2, ELFN2, CAMK1, OR52L1, TRIP6, USP20, PRB2, FOXRED2, TJAP1, IPO5, CPA4, TNKS, SIAH3, TBC1D12, PAX5, USP5, SLC29A1, ANPEP, PHF14, HMGCS2, HSPA13, ADGRB3, SLC5A6, QPRT,
IRX6, UBE3A, NCAPD2, OR52W1, XYLT2, ZNF511, FCGR3B, SPATA31F2P, YTHDC2, NRAS, OTUB1, MROH2A, EBI3, SIPA1L1, EPB41L3, SAMD1, UNC45A, PARP12, HABP2, TBC1D10C, PWP2, PLPPR4, PLS3, AKR1E2, HAUS3,
USP22, PIGU, CATSPERB, MTMR4, LAMA5, CFAP36, SYS1, MYOC, INSRR, PIGG, SLC2A2, PASK, PTGER4, CLTCL1, MARF1, MAP3K6, TTC21B, RAP1GAP, NANOGP1, FLG2, REC8, SLC9B2, MYPN, B4GALNT3, VNN2,
ANO7, TBX15, LRIF1, TTN, CHST5, CEACAM5, ADCY1, SMOX, CBLC, ARRDC2, STIL, MUC4, SHLD2, GPA33, SFRP1, VPS13A, KRT35, RPLP0, MEAK7, DSG2, NGFR, XIRP2, OR52A5, TIGD5, LLGL2,
TRPM4, MDGA1, ADIPOR1, PARN, RSBN1, TMTC2, VILL, MYO19, SLC43A3, MYO1B, DUSP4, FAP, NT5C3A, BEND4, RAPGEF6, KIAA1671, VIT, AMBN, MUC16, TRPS1, ATR, FLT3, SLC2A7, EHD3, GBA2,
RARS1, TCOF1, SLC1A7, PCDHB11, FURIN, MED12L, MGA, SIGLEC12, STX10, ZBBX, RPTN, LIMCH1, FRMD6, ZDHHC18, ACOXL, ZBTB25, YEATS2, ITLN1, OR4K14, SLAMF7, PLCB1, MED13, CCDC13, ZFHX2, ANK1,
NLRC3, OSR1, MFF, HMCN1, EPHB3, MARS1, TUBGCP6, PCDH7, DNAH8, GKAP1, ITGB4, AARS2, SERPINA1, ZNF222, CACNA1E, TMEM106A, KDM4B, EPS8, SLC38A10, COL4A2, CEACAM1, ADGRF4, SLCO1B3, TUT1, MMP27,
PTPN6, AHNAK2, GSTM4, PCDHA11, STK40, PDE6B, TRPM1, EFCAB14, KIF25, FBN2, NCAM1, TNXB, THNSL2, ZNF518B, TM9SF3, C1QBP, TRAK1, ZNF208, UGT2B28, KRTAP5-2, AP1M1, CROT, FCRL2, RB1, SEC23A,
LRRC17, DRC8, HEXB, BRINP2, FTCD, EIF3K, ALDH1B1, ASIC3, TUBA8, PKD1L1, NCDN, UBC, MEP1A, GPRC5C, LINGO1, CHRD, ATP5PD, PCMTD1, MST1, SLC25A30, CYP1A2, OR1B1, FMNL2

Gene list: SK-N-AS
